BETAXOLOL
Homo sapiens, Harmonizome dataset DGIdb Drug Targets 2026

A propanolamine that is 3-aminopropane-1,2-diol in which the hydrogen of the primary hydoxy is substituted by a 4-[2-(cyclopropylmethoxy)ethyl]phenyl group and one of the hydrogens attached to the amino group is substituted by isopropyl. It is a selective beta1-receptor blocker and is used in the treatment of glaucoma as well as hypertension, arrhythmias, and coronary heart disease. It is also used to reduce non-fatal cardiac events in patients with heart failure. (Chemical Entities of Biological Interest Ontology, CHEBI_3082)

Link: https://dgidb.org/results?searchType=drug&searchTerms=BETAXOLOL
Set type: drug
Association: protein-drug associations by data aggregation and curation
Measurement: association by data aggregation

Genes (6):
- GRK4 (G protein-coupled receptor kinase 4)
- ADRB1 (adrenoceptor beta 1)
- GRK5 (G protein-coupled receptor kinase 5)
- ADRA2C (adrenoceptor alpha 2C)
- ADRB2 (adrenoceptor beta 2)
- CYP2D6 (cytochrome P450 family 2 subfamily D member 6 (gene/pseudogene))
